Organism: Homo sapiens
Source: Harmonizome

QPRT (quinolinate catabolic process; The chemical reactions and pathways resulting in the breakdown of quinolinate, the anion of quinolinic acid, also known as 2,3-pyridinedicarboxylic acid. (Gene Ontology, GO_0034213))
TNFSF4 (cd4-positive, alpha-beta t cell costimulation; The process of providing, via surface-bound receptor-ligand pairs, a second, antigen-independent, signal in addition to that provided by the T cell receptor to augment CD4-positive, alpha-beta T cell activation. (Gene Ontology, GO_0035783))
CCND1, CCNF, GSK3B (re-entry into mitotic cell cycle; The resumption of the mitotic cell division cycle by cells that were in a quiescent or other non-dividing state. (Gene Ontology, GO_0000320))
PNP, PRPS1 (urate biosynthetic process; The chemical reactions and pathways resulting in the formation of urate, the anion of uric acid, 2,6,8-trioxypurine. (Gene Ontology, GO_0034418))
CTSG, NCF1 (neutrophil mediated killing of gram-positive bacterium; The directed killing of a gram-positive bacterium by a neutrophil. (Gene Ontology, GO_0070946))
CD34 (metanephric glomerular mesangial cell differentiation; The process in which relatively unspecialized cells acquire specialized structural and/or functional features that characterize the glomerular mesangial cells of the metanephros as it progresses from its formation to the mature state. (Gene Ontology, GO_0072254))
SYK, ZAP70 (beta selection; The process in which successful recombination of a T cell receptor beta chain into a translatable protein coding sequence leads to rescue from apoptosis and subsequent proliferation of an immature T cell. (Gene Ontology, GO_0043366))
MPV17L2 (mitochondrial ribosome assembly; The aggregation, arrangement and bonding together of the mitochondrial ribosome and of its subunits. (Gene Ontology, GO_0061668))
CDKN2A, MEF2C, SIRT1 (positive regulation of macrophage apoptotic process; Any process that activates or increases the frequency, rate or extent of macrophage apoptotic process. (Gene Ontology, GO_2000111))
MBOAT4 (protein octanoylation; The modification of a protein amino acid by formation of an ester or amide with octanoic acid. (Gene Ontology, GO_0018190))
EIF2A, EIF2AK3, INSIG1, INSIG2, SCAP (srebp signaling pathway; A series of molecular signals from the endoplasmic reticulum to the nucleus generated as a consequence of decreased levels of one or more sterols (and in some yeast, changes in oxygen levels) and which proceeds through activation of a sterol response element binding transcription factor (SREBP) to result in up-regulation of target gene transcription. (Gene Ontology, GO_0032933))
RBPJ (epidermal cell fate specification; The process in which a cell becomes capable of differentiating autonomously into an epidermal cell in an environment that is neutral with respect to the developmental pathway; upon specification, the cell fate can be reversed. (Gene Ontology, GO_0009957))
GUK1 (dgdp biosynthetic process; The chemical reactions and pathways resulting in the formation of dGDP, deoxyguanosine diphosphate, (2'-deoxyguanosine 5'-diphosphate). (Gene Ontology, GO_0006185))
CMTM7, MALT1, PLCL2 (b-1 b cell differentiation; The process in which a hemopoietic stem cell acquires the specialized features of a B-1 B cell. B-1 B cells are a distinct subset of B cells characterized as being CD5 positive, found predominantly in the peritoneum, pleural cavities, and spleen, and enriched for self-reactivity. (Gene Ontology, GO_0001923))
TGFB1 (positive regulation of nad+ adp-ribosyltransferase activity; Any process that activates or increases the frequency, rate or extent of NAD+ ADP-ribosyltransferase activity. (Gene Ontology, GO_1901666))
CTSH, ECE1 (neuropeptide catabolic process; The chemical reactions and pathways resulting in the breakdown of neuropeptides. Neuropeptides are signaling peptides that travel across a synaptic junction. (Gene Ontology, GO_0010813))
ARG1, PER2 (regulation of amino acid import; Any process that modulates the frequency, rate or extent of amino acid import. Amino acid import is the directed movement of amino acids into a cell or organelle. (Gene Ontology, GO_0010958))
GATA1, IL25 (eosinophil differentiation; The process in which a relatively unspecialized myeloid precursor cell acquires the specializes features of an eosinophil. (Gene Ontology, GO_0030222))
PRKCD (regulation of phospholipid scramblase activity; Any process that modulates the frequency, rate or extent of phospholipid scramblase activity. (Gene Ontology, GO_1900161))
FOXB1, NRP1, PITX2, SEMA3A (hypothalamus cell migration; The directed movement of a cell into the hypothalamus region of the forebrain. (Gene Ontology, GO_0021855))
BIRC2, PRKN, XIAP (positive regulation of protein polyubiquitination; Any process that activates or increases the frequency, rate or extent of protein polyubiquitination. (Gene Ontology, GO_1902916))
CD40LG, LAX1, POU2F2, TNFSF13B, TRAF3IP2 (immunoglobulin secretion; The regulated release of immunoglobulins from a B cell or plasma cell, whose mechanism includes the use of alternate polyadenylylation signals to favor the biosynthesis of secreted forms of immunoglobulin over membrane-bound immunoglobulin. (Gene Ontology, GO_0048305))
SRR (d-serine biosynthetic process; The chemical reactions and pathways resulting in the formation of D-serine, the D-enantiomer of serine, i.e. (2R)-2-amino-3-hydroxypropanoic acid. D-serine is often formed by racemization of L-serine. (Gene Ontology, GO_0070179))
AANAT, ASMT (melatonin biosynthetic process; The chemical reactions and pathways resulting in the formation of melatonin (N-acetyl-5-methoxytryptamine). (Gene Ontology, GO_0030187))
LHX1 (renal vesicle morphogenesis; The process in which the anatomical structures of the renal vesicle are generated and organized. The renal vesicle is the primordial structure of the nephron epithelium, and is formed by the condensation of mesenchymal cells. (Gene Ontology, GO_0072077))
ARRB2, FSHB, FSHR (follicle-stimulating hormone signaling pathway; The series of molecular signals mediated by follicle-stimulating hormone. (Gene Ontology, GO_0042699))
KMT2A (positive regulation of response to drug; Any process that activates or increases the frequency, rate or extent of response to drug. (Gene Ontology, GO_2001025))
DGAT1, DGAT2, MGLL, PNPLA2, PNPLA3 (acylglycerol acyl-chain remodeling; Remodeling the acyl chains of an acylglycerol, through sequential deacylation and re-acylation reactions, to generate an acylglycerol containing different types of fatty acid acyl chains. (Gene Ontology, GO_0036155))
CASQ1, FBXO32, HDAC4, MTMR4, MYOG, SCN5A (response to muscle inactivity; Any process that results in a change in state or activity of a cell or an organism (in terms of movement, secretion, enzyme production, gene expression, etc.) as a result of a muscle inactivity stimulus. (Gene Ontology, GO_0014870))
EEA1 (synaptic vesicle to endosome fusion; Fusion of a synaptic vesicle with the membrane of an endosome. (Gene Ontology, GO_0016189))

Collection: GO Biological Process Annotations 2015
